# cis-trismethoxy Resveratrol

Organism: Homo sapiens
Source: Probes & Drugs

Targets (17):
- AHR (aryl hydrocarbon receptor): biochemical pActivity 7.92
- ESR1 (estrogen receptor 1): cellular pActivity 6.88
- TUBA1A (tubulin alpha 1a): biochemical pActivity 5.44
- TUBA1B (tubulin alpha 1b): biochemical pActivity 5.44
- TUBA1C (tubulin alpha 1c): biochemical pActivity 5.44
- TUBA3C (tubulin alpha 3c): biochemical pActivity 5.44
- TUBA3E (tubulin alpha 3e): biochemical pActivity 5.44
- TUBA4A (tubulin alpha 4a): biochemical pActivity 5.44
- TUBB (tubulin beta class I): biochemical pActivity 5.44
- TUBB1 (tubulin beta 1 class VI): biochemical pActivity 5.44
- TUBB2A (tubulin beta 2A class IIa): biochemical pActivity 5.44
- TUBB2B (tubulin beta 2B class IIb): biochemical pActivity 5.75
- TUBB3 (tubulin beta 3 class III): biochemical pActivity 5.44
- TUBB4A (tubulin beta 4A class IVa): biochemical pActivity 5.44
- TUBB4B (tubulin beta 4B class IVb): biochemical pActivity 5.44
- TUBB6 (tubulin beta 6 class V): biochemical pActivity 5.44
- TUBB8 (tubulin beta 8 class VIII): biochemical pActivity 5.44
